# UMP salvage

Organism: Saccharomyces cerevisiae S288C
Source: Gene Ontology annotations
Aspect: biological process
Evidence codes: IEA electronic annotation

Any process which produces UMP, uridine monophosphate, from derivatives of it (e.g. cytidine, uridine, cytosine) without de novo synthesis.

Genes annotated directly: involved in, IEA (4):
FCY1 DAS2 URK1 FUR1

Identifier: GO:0044206
Synonyms: UMP biosynthesis via nucleoside salvage pathway; UMP biosynthetic process via nucleoside salvage pathway
Parent terms: is a UMP biosynthetic process; is a pyrimidine ribonucleotide salvage
